# PRKG1 (protein kinase cGMP-dependent 1)

Organism: Homo sapiens
Source: KEA3, prePPI library
Content: binding partners predicted by PrePPI

Interacting proteins (385):
PRKCE, KIT, FAM124A, CCND2, SF1, ABL1, PRKACB, PRKAA2, WNK2, OXSR1, WDR77, IRAG1, KALRN, NUAK1, MAP4K1, MAP2K1, IRAK1, NCK1, PRKACA, AKT1, ANXA7, TBXA2R, PKN3, TNK2, CDK11B,
SPP1, PLK4, FLNA, NEK4, MAP3K13, PDGFRA, ABL2, GRK2, CAMKK1, CDK6, HCK, CASK, MAP3K20, RPS6KA1, DYRK1B, MAP3K5, TNIK, STK17B, TRIO, MYLK4, CAMK1D, STK4, PTK2, PDPK1, STK11,
RASA1, MAPRE1, ANKRD50, ITPR1, PLK2, CDK20, BRAF, DCLK1, PSKH2, NEK9, SRC, ZNF646, RPS6KA5, NEK8, MAPKAPK2, CTNNB1, RPS6KA4, PLK5, TGFBR2, CDC42BPA, RPS6KA2, LATS1, PPP1R27, PRKD2, CAMKK2,
GRK1, DYRK1A, MAP3K11, ILK, KDR, SEPTIN3, NCK2, TAOK3, RACK1, MAP2K3, NEK5, GRK4, FLT1, PEAK1, TSSK4, CSNK1E, ULK4, MAP2K5, BUB1B, CDC42BPB, CDKL1, RPS6KA3, PRKCG, MYLK2, EZR,
RPS3, NEK6, HIPK1, SPEG, MARK4, SRPK2, PAK4, CILK1, TGFBR1, CCNT1, MAPK11, PPP1R17, MARK2, STK35, MAP3K10, VASP, PRKAR1B, CDK2, TRIB3, MAP3K1, RIPK1, PRKCI, CDK5, MAP4K4, MASTL,
PRKCA, HIPK4, IRS1, BMX, CDK14, TESK2, PRKAR2A, SRPK1, ASB10, CDK1, MAP3K6, CDK4, SGK1, PRKG2, CUL3, ULK2, CCNE1, SIK1, IKBKE, PRKAR1A, MAP3K2, MYLK, CDKL3, SMAD3, PRKD3,
PAK2, IKBKB, EGFR, KSR1, DAPK2, FHOD1, CSK, RND3, RAF1, RYK, FGFR1, HECW2, MARK3, PHKG2, GRK7, NEK1, BMPR2, NPR1, BCORL1, GKAP1, NEK7, NRBP1, ASB15, CCND1, TRIB2,
GTF2I, CACNA2D1, LCK, STK40, AAK1, PNCK, CSNK1A1, ANK1, PRKG1, STK3, CDK9, PTPN11, MAP2K7, LASP1, KIDINS220, STK17A, AURKC, STK32C, HSP90AA1, TBCK, GABRR1, CORO2B, MAP4K2, JAK1, DAPK3,
PHKG1, MAP3K7, RGS2, PRKX, STAT1, MAST2, CAMK2G, CCND3, SELL, SMAD1, NEK3, ALK, RAPGEF4, NFKBIZ, LRRK1, PRKACG, SCYL2, EP300, TAOK2, CRK, PBK, LIMK1, ANKRD37, DDR2, CAMK2A,
PRKCQ, MAPK8, MAST4, TANC1, CAMK1, ROCK2, DCLK3, TNNT1, TESK1, NRK, TSSK2, LTK, HIPK3, PPP1R12A, STK38L, ULK1, AR, TEK, MAPK3, JAK3, ROR1, RPS6KB2, JAK2, RAI14, MAP4K5,
ARHGAP6, FER, DYRK2, AKT3, SIK3, ROCK1, PLK3, CRIP2, ANKRD34B, RYR1, NIM1K, ANKRD29, BTK, ESPN, MKNK2, MAST1, MAPK14, RIPK2, TNNI3K, CSNK2A3, PAK3, CHEK1, CDKL2, PKMYT1, NRBP2,
TRIB1, CCNA2, SPTAN1, PLK1, PRKCB, MARK1, ASB12, ANKEF1, MAP3K3, SH2B2, FYN, DCLK2, GRK5, SNRK, PAFAH1B1, YES1, LYN, MAPKAPK5, AURKA, MAPK1, PAK5, MAP2K4, MAP4K3, ACVR1, MAPK4,
PSKH1, TSSK1B, SIK2, EPHA3, LIMCH1, NEXN, MELK, PRKCZ, CFTR, PDGFRB, BMPR1B, ABI1, FN1, ITK, HSP90AB1, PRKAR2B, NOTCH1, STRADB, LATS2, GNB4, MAP3K19, DYRK4, PLCB3, SMAD4, MYH11,
LIMK2, MAK, BRSK2, TSSK6, TRPC3, EIF2AK1, HDAC1, ASB5, STK32B, FGFR2, GSK3B, CAMK2D, ESPNL, PPP1R12B, DAPK1, MINK1, LMO2, ACVR2A, NLK, DZANK1, ANKMY2, NOTCH2, NEK11, RIPK3, CREB1,
NF2, CHUK, CSNK2A1, MAP3K8, PRKCD, GNAQ, STK25, SCYL1, CDK5R1, CDK10, CDC42BPG, RPS6KA6, MAP3K4, CCNI, PDE5A, ERBB4, GSK3A, MYLK3, MAP3K12, PTK2B, NUAK2, PAK1, PRKAA1, ANKS4B, MAST3,
RET, MAPK6, PRKD1, CSNK2A2, CCNB1, PKN1, RPS6KB1, CDKL4, MAPK12, IGF1R
